Kidney replaced by transpant
Homo sapiens, Enrichr library PheWeb 2019

Set type: genes mapped to variants associated with a trait
Resource: http://pheweb.sph.umich.edu/

Genes (22):
AL162389.1, API5, CERS4, CYRIA, DENND5B, ELAPOR2, FARP2, HDLBP, HLA-DQB1, LCORL, MAN1A1, MDGA2, NCAM2, PCLO, PLCXD3, PPIAL4G, PPP2R2C, TBC1D32, TEX2, TNFAIP2, VWC2, XRCC2
